Regulon: MYB56 binding targets
Species: Arabidopsis thaliana
Database: Plant Cistrome DAP-seq (O'Malley et al. 2016)
Family: MYB
Product: myb domain protein 56
GEO sample: GSM1925456
Assay: DAP-seq on native, methylated leaf genomic DNA
Peaks: 1274
Target rule: peak summit from 1,000 bp upstream to 200 bp downstream of the gene start

Genes with a peak near their start (526):
AAC1, ABCB25, ABCC1, ACR3, ADS1, AGD6, AGL34, AGL89, AGP23, AHL18, AKR4C8, AMY3, APC1, APD1, ARF11, ARF18, ASY1, AT1G01270, AT1G02260, AT1G05150, AT1G05660, AT1G07190, AT1G08120, AT1G09794, AT1G10090,
AT1G10588, AT1G12244, AT1G12310, AT1G12320, AT1G12665, AT1G13350, AT1G14260, AT1G14270, AT1G15850, AT1G15860, AT1G18170, AT1G20230, AT1G22550, AT1G22890, AT1G22960, AT1G23710, AT1G26490, AT1G26500, AT1G26790, AT1G26795, AT1G27550, AT1G28090, AT1G32730, AT1G33330, AT1G33870,
AT1G34360, AT1G42480, AT1G53400, AT1G53935, AT1G54215, AT1G54410, AT1G54420, AT1G56690, AT1G59535, AT1G60070, AT1G60750, AT1G62190, AT1G62333, AT1G66080, AT1G66090, AT1G66810, AT1G66820, AT1G67390, AT1G67855, AT1G68526, AT1G69818, AT1G70185, AT1G70209, AT1G72175, AT1G73602,
AT1G74630, AT1G76670, AT1G76910, AT1G77280, AT1G77885, AT1G78470, AT1G78930, AT1G80400, AT1G80440, AT1G80530, AT2G01023, AT2G01250, AT2G02026, AT2G03560, AT2G04800, AT2G04810, AT2G04930, AT2G05920, AT2G10970, AT2G12461, AT2G14710, AT2G14760, AT2G14846, AT2G15340, AT2G16380,
AT2G17020, AT2G17030, AT2G17695, AT2G17787, AT2G17990, AT2G18310, AT2G18320, AT2G18840, AT2G18876, AT2G18917, AT2G19220, AT2G21430, AT2G22155, AT2G22610, AT2G23270, AT2G26380, AT2G28040, AT2G28870, AT2G30150, AT2G30430, AT2G30505, AT2G30930, AT2G31820, AT2G32360, AT2G32430,
AT2G33390, AT2G33890, AT2G34186, AT2G34190, AT2G35290, AT2G35345, AT2G36680, AT2G37750, AT2G37990, AT2G38480, AT2G39650, AT2G39865, AT2G39870, AT2G40650, AT2G40660, AT2G42900, AT2G43300, AT2G43310, AT2G43440, AT2G44230, AT2G44530, AT2G46375, AT2G46600, AT3G01230, AT3G01513,
AT3G01960, AT3G02120, AT3G05610, AT3G06870, AT3G07760, AT3G09000, AT3G10180, AT3G10190, AT3G11490, AT3G11950, AT3G11960, AT3G12775, AT3G13190, AT3G13674, AT3G13677, AT3G13880, AT3G14430, AT3G14431, AT3G15830, AT3G15860, AT3G16750, AT3G16760, AT3G17230, AT3G22421, AT3G23320,
AT3G23450, AT3G24230, AT3G24840, AT3G26750, AT3G26950, AT3G28216, AT3G28220, AT3G28310, AT3G32036, AT3G44450, AT3G44700, AT3G44785, AT3G44790, AT3G45220, AT3G45310, AT3G45620, AT3G45670, AT3G45880, AT3G46720, AT3G48980, AT3G49030, AT3G51230, AT3G51350, AT3G51370, AT3G51660,
AT3G52440, AT3G57700, AT3G57890, AT3G59740, AT3G61826, AT3G61827, AT3G61829, AT3G62710, AT4G02010, AT4G02310, AT4G03260, AT4G03480, AT4G04980, AT4G05220, AT4G05230, AT4G05460, AT4G10010, AT4G10955, AT4G11211, AT4G13130, AT4G13220, AT4G13790, AT4G14805, AT4G14810, AT4G14815,
AT4G16470, AT4G16765, AT4G17100, AT4G19190, AT4G19250, AT4G19980, AT4G20080, AT4G21700, AT4G22592, AT4G23390, AT4G23500, AT4G23515, AT4G23730, AT4G23820, AT4G23840, AT4G26675, AT4G26680, AT4G28020, AT4G29260, AT4G29950, AT4G31250, AT4G31265, AT4G31420, AT4G31430, AT4G31470,
AT4G31480, AT4G35510, AT4G39520, AT4G39970, AT5G04386, AT5G04690, AT5G05598, AT5G05600, AT5G05965, AT5G07170, AT5G08250, AT5G09310, AT5G11600, AT5G12280, AT5G12950, AT5G15060, AT5G15070, AT5G15180, AT5G15740, AT5G15870, AT5G15880, AT5G18940, AT5G19060, AT5G19110, AT5G19120,
AT5G19270, AT5G22050, AT5G22670, AT5G24040, AT5G24610, AT5G24830, AT5G25080, AT5G26100, AT5G26600, AT5G27770, AT5G28320, AT5G35430, AT5G35995, AT5G36000, AT5G37280, AT5G37290, AT5G39200, AT5G39230, AT5G41580, AT5G41730, AT5G41740, AT5G41850, AT5G41860, AT5G42320, AT5G42330,
AT5G42470, AT5G44150, AT5G44920, AT5G45560, AT5G46500, AT5G46640, AT5G46780, AT5G46874, AT5G47160, AT5G47310, AT5G47510, AT5G48240, AT5G48360, AT5G48560, AT5G50910, AT5G51840, AT5G53100, AT5G53740, AT5G54062, AT5G54100, AT5G54560, AT5G56075, AT5G56370, AT5G59760, AT5G60760,
AT5G61040, AT5G64540, AT5G64541, AT5G64600, AT5G65400, AT5G65820, AT5G66010, AT5G66260, AT5G66430, AT5G66607, AT5G66650, ATCS, ATCSLB05, ATRX, ATSAC1B, ATSPO11-1, BASL, BEH4, BGAL11, BGLU18, BIG, BR6OX2, BTI2, CAM5, CBP60G,
CDC20.5, CID3, CIPK18, ckl12, CLS, CLV1, CNGC13, CNGC9, CNX3, COBL6, CPK31, CPL5, CRCK2, CRK24, CRK3, CRK31, CSY1, CUL4, CYCA1;2, CYP38, CYP703A2, CYP71B8, CYP721A1, CYP81K2, CYP96A10,
DAN1, DAR5, DAR7, DFD, DMP7, ECHIA, EDL2, EDS5, eIFiso4G1, EMB1006, EMB3129, ENODL14, ESE3, EXPA10, EXPA16, EXPA9, EXPB3, EXT13, F3H, FIS1B, FMO GS-OX3, FRB1, FRS7, GATA16, GATL10,
GAUT14, GL2, GLIP2, GLX2-1, GRF12, GXM3, HA3, HAG2, HDA7, HEMG2, HSP23.6-MITO, ICK1, IGPD, ILL1, ILR1, INT4, JAZ6, KAPP, KCS18, KT2/3, LAF3, LAP1, LPA66, LRB1, MAP1B,
MEF22, MIOX1, MIOX2, MIOX5, MIR390a, MIR390b, MIR393b, MIR774a, MIR833a, MIR849, MIR859, MORF4, MRH1, MSL9, MYB110, MYB113, MYB3, MYB33, MYB70, MYB85, NAK, NFU4, NOI, NPX1, NRPA2,
NRPB7, NRPB8A, NRPB9A, OPT1, OPT6, ORC5, ORG4, OTP80, PAG1, PAP24, PAP28, PDF1.2, PEPR1, PG2, PIN3, PIP1;5, PKS2, PP2-A4, PREP2, PROT2, PSRP6, PTAC14, PUB45, QWRF7, RA-5,
RAC3, RHB1A, RHD3, RKD1, ROP1, ROPGEF1, ROPGEF6, RPL21C, RPS28, RR3, RSH3, RTFL8, SCAR4, scpl10, scpl36, SDG4, SHA, SHM1, SLT1, SNRK2.10, SOM, SPL12, SRF3, SUB1, SULTR3;1,
TAP38, TBL7, TDP1, TED7, TET14, TET17, TH7, THY-1, TI1, TPPG, TRM34, TTL, TTN5, UBP4, UF3GT, UGE3, UGE5, UMAMIT28, UMAMIT45, VIM2, WRKY2, WRKY47, XRCC4, XRN4, XT1,
ZPR1
